GO term: forebrain dorsal/ventral pattern formation
Species: Sus scrofa
Database: Gene Ontology annotations
Description: The formation of specific regional progenitor domains along the dorsal-ventral axis in the developing forebrain.
Identifier: GO:0021798
Synonyms: forebrain dorsal-ventral pattern formation; forebrain dorsoventral pattern formation
Parent terms: is a dorsal/ventral pattern formation; part of forebrain regionalization
Aspect: biological process
Evidence codes: IEA electronic annotation

Genes annotated directly (1):
- SIX3 (SIX homeobox 3): involved in, IEA
